Gene list: PMC10313451-NIHMS1821833-supplement-Supplementary Material.pdf-15-ZNF703 ZNF703
Species: Homo sapiens
Database: Enrichr library Rummagene transcription factors
Study: PMC10313451
Set type: gene sets mined from supplementary tables of open-access papers
Resource: https://rummagene.com/

Genes (42):
TGFB2, GPER1, H3C2, TUBB, BIRC5, HMGB1, EGLN3, DEF6, SPAG5, CD74, RBMS2, CTNNBIP1, SNRPA, CCDC34, ERMP1, CDKN3, H3C14, QTGAL, NUP85, CENPW, B4GALNT4, NASP, GALNT2, PITPNM3, ARMH4,
SEMA6B, MYLK, IFFO2, PECR, CDCA7L, SREBF1, KIF4A, KIF4B, SKA2, CFAP119, CDH24, CHRDL1, PARP1, EFNB2, H3C13, H3C15, GCNT1
